Pathologic Constriction
Homo sapiens, Rat Genome Database disease ontology annotations

The condition of an anatomical structure's being constricted beyond normal dimensions.

Identifier: DOID:9001627
Synonyms: pathological constriction; pathologic constrictions; Stenoses; Stenosis; stricture; strictures
Parent terms: is a Anatomical Pathological Conditions
Evidence codes: IAGP association of genotype and phenotype; ISO sequence orthology

Genes annotated directly (4):
- NOS1AP (nitric oxide synthase 1 adaptor protein): ISO PMID:20202870
- MMP9 (matrix metallopeptidase 9): susceptibility, IAGP PMID:16159601
- ITGB3 (integrin subunit beta 3): IAGP PMID:9315527
- HMOX1 (heme oxygenase 1): ISO PMID:20022212
